# lipid sensor activity

Organism: Gallus gallus
Source: Gene Ontology annotations
Aspect: molecular function
Evidence codes: IEA electronic annotation

Binding to and responding, e.g. by conformational change, to changes in the cellular level of a lipid.

Genes annotated directly (1):
- GLTP (glycolipid transfer protein): enables, IEA

Further genes annotated to more specific terms (2):
RAB7A, RILP

Identifier: GO:0106254
Synonyms: lipid sensing activity
Parent terms: is a molecular sensor activity
Child terms with annotated genes: sterol sensor activity (2)
